Organism: Homo sapiens
Source: Harmonizome dataset HMDB Metabolites of Enzymes
Set type: metabolite
Association: protein-metabolite associations by manual literature curation
Measurement: association by literature curation

Genes (77):
ABCB4 APOA5 ARFGAP1 ATP10A ATP10B ATP10D ATP11A ATP11B ATP11C ATP8A1 ATP8A2 ATP8B1 ATP8B2 ATP8B3 ATP8B4 ATP9A BDH1 CEPT1 CHKA CHPT1 CLC LCAT LPCAT1 LPCAT2 LPCAT3
LRAT LYPLA1 LYPLA2 MOGAT2 PCTP PCYT1A PCYT1B PEBP1 PEBP4 PEMT PITPNA PITPNB PITPNM1 PITPNM2 PITPNM3 PLA2G10 PLA2G12A PLA2G12B PLA2G15 PLA2G1B PLA2G2A PLA2G2C PLA2G2D PLA2G2E PLA2G2F
PLA2G3 PLA2G4A PLA2G4B PLA2G4C PLA2G4D PLA2G4E PLA2G4F PLA2G5 PLA2G6 PLB1 PLCD3 PLD1 PLD2 PLD3 PLD4 PLD6 PLSCR1 PLSCR2 PLSCR3 PLSCR4 PLSCR5 PLTP PNPLA6 PTDSS1 SCGB1A1
SGMS1 SGMS2

Gene list: PC(18:4(6Z,9Z,12Z,15Z)/18:4(6Z,9Z,12Z,15Z))
Link: http://www.hmdb.ca/metabolites/HMDB08240
